CONGENITAL DISORDER OF GLYCOSYLATION
Homo sapiens, Enrichr library ClinVar 2025

Set type: genes associated with a disease
Resource: https://www.ncbi.nlm.nih.gov/clinvar/

Genes (39):
ALG1, ALG11, ALG13, ALG8, ALG9, ATP6AP2, ATP7B, B4GALT1, COG1, COG2, COG5, COG6, COG7, DDOST, DHDDS, DNAAF2, DOLK, DPAGT1, DPM1, FCSK, FUT8, GALNT2, HMBS, MAGT1, MOGAT2,
MPDU1, NUS1, PGM1, PINK1, PMM2, RARS2, RFT1, RPN2, SLC35A1, SLC37A4, SRD5A3, STT3A, TMEM165, TUSC3
